Disease: hypomyelinating leukodystrophy 4
Species: Homo sapiens
Database: Rat Genome Database disease ontology annotations
Description: A hypomyelinating leukodystrophy characterized by autosomal recessive inheritance of hypotonia, nystagmus, psychomotor developmental delay, and severe hypomyelinating leukoencephalopathy that has material basis in homozygous mutation in the HSPD1 gene on chromosome 2q33.
Identifier: DOID:0060789
Synonyms: HLD4; MITCHAP60 disease; mitochondrial HSP60 chaperonopathy; Pelizaeus-Merzbacher-like disease due to HSPD1 mutation
Parent terms: is a autosomal recessive disease; is a hypomyelinating leukodystrophy; is a mitochondrial metabolism disease
Evidence codes: EXP inferred from experiment; IAGP association of genotype and phenotype

Genes annotated directly (2):
- POLR3A (RNA polymerase III subunit A): IAGP from ClinVar PMID:29389947
- HSPD1 (heat shock protein family D (Hsp60) member 1): EXP from CTD PMID:18571143; IAGP from ClinVar; IAGP from OMIM; 5 more
